# immunodeficiency 32B

Organism: Homo sapiens
Source: Alliance of Genome Resources disease annotations
Evidence codes: IAGP association of genotype and phenotype

A monocyte, dendritic cell, and NK cell deficiency characterized by defects in monocyte, dendritic cell, and natural killer (NK) cell development or function resulting recurrent infections particularly viral nfections that has material basis in homozygous or compound heterozygous mutation in the IRF8 gene on chromosome 16q24.1.

Associated genes (1):
- IRF8 (interferon regulatory factor 8): implicated, IAGP

Identifier: DOID:0111985
Synonyms: IMD32B; IMMUNODEFICIENCY 32B, MONOCYTE AND DENDRITIC CELL DEFICIENCY, AUTOSOMAL RECESSIVE; IRF8 DEFICIENCY, AUTOSOMAL RECESSIVE; monocyte and dendritic cell deficiency, autosomal recessive
Parent terms: is a autosomal recessive disease; is a monocyte, dendritic cell, and NK cell deficiency; is a leukocyte disease
